nuclear pore transmembrane ring
Homo sapiens, Gene Ontology annotations

A subcomplex of the nuclear pore complex (NPC) that spans the nuclear membrane and anchors the NPC to the nuclear envelope. In S. cerevisiae, the transmembrane ring is composed of Pom152p, Pom34p, and Ndc1p. In vertebrates, it is composed of Gp210, Ndc1, and Pom121. Components are arranged in 8-fold symmetrical 'spokes' around the central transport channel. A single 'spoke', can be isolated and is sometime referred to as the Ndc1 complex.

Identifier: GO:0070762
Synonyms: NDC1 complex; NDC1 subcomplex
Parent terms: is a nuclear protein-containing complex; part of nuclear pore
Aspect: cellular component
Evidence codes: IBA biological aspect of ancestor

Genes annotated directly (1):
- NDC1 (NDC1 transmembrane nucleoporin): part of, IBA
